# cellular response to gamma radiation

Organism: Mus musculus
Source: Gene Ontology annotations
Aspect: biological process
Evidence codes: IBA biological aspect of ancestor; IDA direct assay; IEA electronic annotation; IMP mutant phenotype; ISO sequence orthology; ISS sequence or structural similarity

Any process that results in a change in state or activity of a cell (in terms of movement, secretion, enzyme production, gene expression, etc.) as a result of a gamma radiation stimulus. Gamma radiation is a form of electromagnetic radiation (EMR) or light emission of a specific frequency produced from sub-atomic particle interaction, such as electron-positron annihilation and radioactive decay. Gamma rays are generally characterized as EMR having the highest frequency and energy, and also the shortest wavelength, within the electromagnetic radiation spectrum.

Genes annotated directly (21):
- Atm (ataxia telangiectasia mutated): involved in, IBA; IEA; ISO
- Bcl2l1 (BCL2-like 1): acts upstream of or within, IMP PMID:15231831
- Cdkn1a (cyclin dependent kinase inhibitor 1A): acts upstream of or within, IDA PMID:10710310
- Cdkn2a (cyclin dependent kinase inhibitor 2A): involved in, IMP PMID:19057511
- Chek2 (checkpoint kinase 2): acts upstream of or within, IMP PMID:10710310
- Cryab (crystallin, alpha B): acts upstream of or within, ISO PMID:23542032
- Cyba (cytochrome b-245, alpha polypeptide): involved in, IEA
- Ddias (DNA damage-induced apoptosis suppressor): acts upstream of or within, IMP (occurs in fibroblast) PMID:17515607
- Egr1 (early growth response 1): involved in, IMP PMID:19057511
- Elk1 (ETS transcription factor ELK1): involved in, ISO; IEA
- Gtf2h5 (general transcription factor IIH, polypeptide 5): acts upstream of or within, IMP (occurs in fibroblast) PMID:23637614
- Hras (Hras proto-oncogene, GTPase): involved in, IEA; ISO
- Kdm1a (lysine (K)-specific demethylase 1A): acts upstream of or within, ISO PMID:24217620
- Map3k20 (mitogen-activated protein kinase kinase kinase 20): involved in, IEA; ISO
- Mdm2 (MDM2 proto-oncogene): involved in, IEA; ISO
- Rad51 (RAD51 recombinase): involved in, IEA
- Tmem109 (transmembrane protein 109): acts upstream of or within, ISO PMID:23542032 | involved in, IEA; IBA
- Trex1 (three prime repair exonuclease 1): acts upstream of or within, IMP PMID:18045533
- Trp53 (transformation related protein 53): acts upstream of or within, IDA PMID:10710310 | involved in, IEA; ISO
- Xrcc6 (X-ray repair cross complementing 6): involved in, ISS; ISO
- Zmpste24 (zinc metallopeptidase, STE24): acts upstream of or within, IMP PMID:15980864

Genes annotated directly: involved in, ISO (4):
Atr, H2ax, Rnf4, Tlk2

Genes annotated directly: involved in, ISS; IEA; ISO (5):
Hsf1, Tspyl5, Wrn, Xrcc5, Yap1

Identifier: GO:0071480
Parent terms: is a response to gamma radiation; is a cellular response to ionizing radiation
